Organism: Drosophila melanogaster
Source: Alliance of Genome Resources curated wild-type expression

Genes expressed here (1):
- tll (tailless): (embryonic stage 11, in situ reporter) PMID:12835380

Structure: Pcd7 neuroblast
Neuroblast 7 of the dorsal central protocerebrum.
Identifier: FBbt:00005870
Parent terms: is a dorsal central protocerebral neuroblast
